Organism: Homo sapiens
Source: Enrichr library Virus-Host PPI P-HIPSTer 2020
Set type: human proteins that interact, or are predicted to interact, with a virus or viral protein
Resource: http://phipster.org/

Genes (14):
- YWHAH (tyrosine 3-monooxygenase/tryptophan 5-monooxygenase activation protein eta)
- STAT3 (signal transducer and activator of transcription 3)
- YWHAG (tyrosine 3-monooxygenase/tryptophan 5-monooxygenase activation protein gamma)
- YWHAB (tyrosine 3-monooxygenase/tryptophan 5-monooxygenase activation protein beta)
- BRCA1 (BRCA1 DNA repair associated)
- SFN (stratifin)
- YWHAQ (tyrosine 3-monooxygenase/tryptophan 5-monooxygenase activation protein theta)
- YWHAE (tyrosine 3-monooxygenase/tryptophan 5-monooxygenase activation protein epsilon)
- ATM (ATM serine/threonine kinase)
- GRB2 (growth factor receptor bound protein 2)
- YWHAZ (tyrosine 3-monooxygenase/tryptophan 5-monooxygenase activation protein zeta)
- SRC (SRC proto-oncogene, non-receptor tyrosine kinase)
- FN1 (fibronectin 1)
- STAT1 (signal transducer and activator of transcription 1)

Gene list: Sindbis virus e-1 structural protein
